ossification
Mus musculus, Gene Ontology annotations

The formation of bone or of a bony substance, or the conversion of fibrous tissue or of cartilage into bone or a bony substance.

Identifier: GO:0001503
Synonyms: bone biosynthesis; bone formation; osteogenesis
Parent terms: is a multicellular organismal process
Child terms with annotated genes: osteoblast differentiation (123); bone mineralization (67); direct ossification (6); replacement ossification (40); ligamentous ossification (2); intratendonous ossification (1); ossification involved in bone maturation (23); ossification involved in bone remodeling (3)
Aspect: biological process
Evidence codes: IBA biological aspect of ancestor; IDA direct assay; IEA electronic annotation; IEP expression pattern; IGI genetic interaction; IMP mutant phenotype; ISO sequence orthology; ISS sequence or structural similarity

Genes annotated directly (116):
- Clec3b (C-type lectin domain family 3, member b): involved in, IEP PMID:7798325; IBA
- Pam16 (presequence translocase-asssociated motor 16): involved in, ISS; ISO
- Mir290a (microRNA 290a): acts upstream of or within, IDA PMID:25751060
- Rassf2 (Ras association (RalGDS/AF-6) domain family member 2): acts upstream of or within, IMP PMID:22227519
- Mir877 (microRNA 877): acts upstream of or within, IDA PMID:25751060
- Rpl38 (ribosomal protein L38): acts upstream of or within, IMP PMID:21062742
- Dlk1 (delta like non-canonical Notch ligand 1): acts upstream of or within, IMP PMID:21308776
- Mir22 (microRNA 22): acts upstream of or within, IDA PMID:25751060
- Msx2 (msh homeobox 2): acts upstream of or within, IMP PMID:10742104
- Mir31 (microRNA 31): acts upstream of or within, IDA PMID:25751060
- Sp1 (trans-acting transcription factor 1): acts upstream of or within, IGI with Sp3 PMID:17584888
- Gpld1 (glycosylphosphatidylinositol specific phospholipase D1): involved in, IEP PMID:15946906
- Mesd (mesoderm development LRP chaperone): involved in, ISS; IEA; ISO
- Ptn (pleiotrophin): acts upstream of or within, IDA PMID:12413943
- Foxc1 (forkhead box C1): acts upstream of or within, IMP PMID:14512019
- Adamts12 (ADAM metallopeptidase with thrombospondin type 1 motif 12): involved in, IGI with Adamts7 (occurs in skeletal muscle) PMID:29618652
- Mir338 (microRNA 338): involved in, IDA (occurs in trabecular bone) PMID:31281513
- Mir15b (microRNA 15b): acts upstream of or within, IDA PMID:25751060
- Mir5100 (microRNA 5100): acts upstream of or within, IDA PMID:25751060
- Myog (myogenin): acts upstream of or within, IMP PMID:8587605
- Foxc2 (forkhead box C2): acts upstream of or within, IMP PMID:9106663
- Mir2861 (microRNA 2861): acts upstream of or within positive effect, IMP PMID:19920351
- Atp6v1b1 (ATPase, H+ transporting, lysosomal V1 subunit B1): involved in, IEA; ISO; ISS PMID:14585495
- Mapk8 (mitogen-activated protein kinase 8): acts upstream of or within, IMP PMID:15820682
- Igsf10 (immunoglobulin superfamily, member 10): acts upstream of or within, ISO PMID:14962803
- Ihh (Indian hedgehog): acts upstream of or within, IMP PMID:11748145
- Sost (sclerostin): acts upstream of or within, IDA PMID:14633986 | involved in, IBA; IEA
- Bmp6 (bone morphogenetic protein 6): involved in, ISO; IEA
- Mir23b (microRNA 23b): acts upstream of or within, IDA PMID:25751060
- Mir34a (microRNA 34a): acts upstream of or within, IDA PMID:25751060
- Comp (cartilage oligomeric matrix protein): acts upstream of or within, IMP PMID:21350216; IMP PMID:27151399
- Sp3 (trans-acting transcription factor 3): acts upstream of or within, IGI with Sp1 PMID:17584888
- Sox9 (SRY (sex determining region Y)-box 9): involved in, IEP PMID:9119111
- Mir140 (microRNA 140): acts upstream of or within, IDA PMID:25751060
- Eif2ak3 (eukaryotic translation initiation factor 2 alpha kinase 3): involved in, ISS; ISO
- Mir20a (microRNA 20a): acts upstream of or within, IDA PMID:25751060; IDA PMID:25959411
- Twist1 (twist basic helix-loop-helix transcription factor 1): acts upstream of or within, IMP PMID:15030764
- Mir24-2 (microRNA 24-2): acts upstream of or within, IDA PMID:25751060
- Rsad2 (radical S-adenosyl methionine domain containing 2): involved in, ISO
- Mir23a (microRNA 23a): acts upstream of or within, IDA PMID:25751060
- Mir378d (microRNA 378d): acts upstream of or within, IDA PMID:25751060
- Mir30a (microRNA 30a): acts upstream of or within, IDA PMID:25751060
- Mmp16 (matrix metallopeptidase 16): acts upstream of or within, IGI with Mmp14 PMID:18022611
- Stc1 (stanniocalcin 1): involved in, ISO; IEA
- Tnfrsf11a (tumor necrosis factor receptor superfamily, member 11a, NFKB activator): acts upstream of or within, IMP PMID:10500098 | involved in, IBA
- Casr (calcium-sensing receptor): involved in, ISO; IEA
- Mir16-2 (microRNA 16-2): acts upstream of or within, IDA PMID:25751060
- Fzd9 (frizzled class receptor 9): involved in, IMP PMID:21402791
- Alox15 (arachidonate 15-lipoxygenase): acts upstream of or within, IMP PMID:14716014
- Twsg1 (twisted gastrulation BMP signaling modulator 1): acts upstream of or within, IMP PMID:12665593
- Mir19b-2 (microRNA 19b-2): acts upstream of or within, IDA PMID:25751060
- Ccn2 (cellular communication network factor 2): acts upstream of or within, IMP PMID:11237711; IMP PMID:12736220
- Mir130a (microRNA 130a): acts upstream of or within, IDA PMID:25751060
- Tnfsf11 (tumor necrosis factor (ligand) superfamily, member 11): acts upstream of or within, IMP PMID:9950424
- Mir191 (microRNA 191): acts upstream of or within, IDA PMID:25751060
- Traf6 (TNF receptor-associated factor 6): acts upstream of or within, IMP PMID:10215628
- Gm12610 (predicted gene 12610): acts upstream of or within, IMP PMID:37953645
- Mmp14 (matrix metallopeptidase 14 (membrane-inserted)): acts upstream of or within, IGI with Mmp16 PMID:18022611 | involved in, IEA
- Mir125b-1 (microRNA 125b-1): acts upstream of or within, IDA PMID:25751060
- Mir24-1 (microRNA 24-1): acts upstream of or within, IDA PMID:25751060
- Mir3065 (microRNA 3065): involved in, IDA (occurs in trabecular bone) PMID:31281513
- Mir378b (microRNA 378b): acts upstream of or within, IDA PMID:25751060
- Pth1r (parathyroid hormone 1 receptor): acts upstream of or within, IMP PMID:12194850
- Grp (gastrin releasing peptide): involved in, ISO
- Mir370 (microRNA 370): acts upstream of or within, IDA PMID:25751060
- Mir132 (microRNA 132): acts upstream of or within, IDA PMID:25751060
- Mir188 (microRNA 188): acts upstream of or within, IDA PMID:25751060
- Mir19b-1 (microRNA 19b-1): acts upstream of or within, IDA PMID:25751060
- Mir125b-2 (microRNA 125b-2): acts upstream of or within, IDA PMID:25751060
- Tmco1 (transmembrane and coiled-coil domains 1): involved in, IMP PMID:30962442
- Mir342 (microRNA 342): acts upstream of or within, IDA PMID:25751060
- Fosl2 (fos-like antigen 2): acts upstream of or within, IMP PMID:20837772
- Mir671 (microRNA 671): acts upstream of or within, IDA PMID:25751060
- Mir378a (microRNA 378a): acts upstream of or within, IDA PMID:25751060
- Mir16-1 (microRNA 16-1): acts upstream of or within, IDA PMID:25751060
- Mir99a (microRNA 99a): acts upstream of or within, IDA PMID:25751060
- Smpd3 (sphingomyelin phosphodiesterase 3, neutral): acts upstream of or within, IMP PMID:16025116; IMP PMID:22910579
- Tcirg1 (T cell, immune regulator 1, ATPase, H+ transporting, lysosomal V0 protein A3): acts upstream of or within, IMP PMID:22087326
- Col6a1 (collagen, type VI, alpha 1): acts upstream of or within, IMP PMID:19248115; IMP PMID:22448243
- Col2a1 (collagen, type II, alpha 1): involved in, IEP PMID:9119111
- Smo (smoothened, frizzled class receptor): acts upstream of or within, IMP PMID:11748145
- Mir128-1 (microRNA 128-1): acts upstream of or within, IDA PMID:25751060
- Mir27a (microRNA 27a): acts upstream of or within, IDA PMID:25751060
- Gusb (glucuronidase, beta): acts upstream of or within, IMP PMID:27692945; IMP (occurs in embryo) PMID:29747998; IMP (occurs in tibia) PMID:29747998; IMP PMID:31974587
- Mir15a (microRNA 15a): acts upstream of or within, IDA PMID:25751060
- Mir128-2 (microRNA 128-2): acts upstream of or within, IDA PMID:25751060
- Gm15222 (predicted gene 15222): acts upstream of or within, IDA PMID:35531098
- Myf5 (myogenic factor 5): acts upstream of or within, IMP PMID:8587605
- Dhx36 (DEAH-box helicase 36): involved in, IMP PMID:21590736
- Men1 (multiple endocrine neoplasia 1): acts upstream of or within, IMP PMID:17927973
- Ahsg (alpha-2-HS-glycoprotein): acts upstream of or within, IDA PMID:8695840
- Mirlet7i (microRNA let7i): acts upstream of or within, IDA PMID:25751060
- Mir34b (microRNA 34b): acts upstream of or within, IDA PMID:25751060
- Mir183 (microRNA 183): acts upstream of or within, IDA PMID:25751060
- Ift80 (intraflagellar transport 80): acts upstream of or within, IMP PMID:32227389
- Mir125a (microRNA 125a): acts upstream of or within, IDA PMID:25751060
- Csf1 (colony stimulating factor 1 (macrophage)): involved in, ISO
- Bcl2 (B cell leukemia/lymphoma 2): acts upstream of or within, IMP PMID:10193316
- Mirlet7b (microRNA let7b): acts upstream of or within, IDA PMID:25751060
- Tmem38b (transmembrane protein 38B): acts upstream of or within, IMP PMID:27188440
- Mir25 (microRNA 25): acts upstream of or within, IDA PMID:25751060
- Adamts7 (ADAM metallopeptidase with thrombospondin type 1 motif 7): involved in, IGI with Adamts12 (occurs in skeletal muscle) PMID:29618652
- Enpp1 (ectonucleotide pyrophosphatase/phosphodiesterase 1): involved in, IMP (part of sensory perception of sound; occurs in cochlea) PMID:27959908
- Ankrd11 (ankyrin repeat domain 11): acts upstream of or within, IMP PMID:33996804
- Thra (thyroid hormone receptor alpha): acts upstream of or within, IMP PMID:9250685; IMP PMID:9927422
- Mir199a-1 (microRNA 199a-1): acts upstream of or within, IDA PMID:25751060
- Fgf18 (fibroblast growth factor 18): acts upstream of or within, IMP PMID:11937493; IMP PMID:11937494
- Mir134 (microRNA 134): acts upstream of or within, IDA PMID:25751060
- Ripply2 (ripply transcriptional repressor 2): acts upstream of or within, IMP PMID:17531978
- Mir199a-2 (microRNA 199a-2): acts upstream of or within, IDA PMID:25751060
- Cbfb (core binding factor beta): acts upstream of or within, IMP PMID:12434155; IMP PMID:12434156
- Mir34c (microRNA 34c): acts upstream of or within, IDA PMID:25751060
- Mir193b (microRNA 193b): acts upstream of or within, IDA PMID:25751060
- Mir483 (microRNA 483): acts upstream of or within, IDA PMID:25751060
- Mir296 (microRNA 296): acts upstream of or within, IDA PMID:25751060
- Mir211 (microRNA 211): acts upstream of or within, IDA PMID:25751060

Genes annotated directly: involved in, IBA (5):
Clec11a, Runx3, Runx2, Runx1, Clec3a

Genes annotated directly: involved in, IEA; ISO (4):
Atp6v0a4, Ext1, Smad1, Ext2

Genes annotated directly: involved in, IEA (9):
Sun1, Fgfr3, Dmp1, Gdf2, Tmem119, Ibsp, Spp1, Col1a1, Smad5

Shown not to apply (1):
- Minpp1 (multiple inositol polyphosphate histidine phosphatase 1): involved in, IMP PMID:10938126

Further genes annotated to more specific terms (176):
Ctnnb1, Gdf10, Cer1, Lrp5, Ebp, Mef2c, Ccl3, Nab1, Pikfyve, Zbtb16, Mmp13, Gabbr1, Mapk11, Tmt1a, Zmpste24, Sox8, Shh, Gja1, Wnt3a, Dchs2, Bmp7, Penk, Ano6, Dlx5, Ifitm5,
Gdf5, Phospho1, Axin2, Col13a1, Chrd, Sik3, Mkx, Xylt1, Pten, Snx10, Bpnt2, Aspn, Creb3l1, Sbno2, Thbs3, Duox2, Wwtr1, Fgf9, Sp7, Smad4, Hspg2, Col10a1, Sh3pxd2b, Asgr2, Cyp24a1,
Glis1, Gpnmb, Bmp2, Akt1, Herc1, Galnt3, Wwox, Npr2, Bmp3, Nf1, Twist2, Fgfr2, Bglap3, Id4, Arl15, Bmp8a, Myoc, Gpc3, Zfp9, Pkdcc, Ache, Shox2, Ercc2, Erh, Map3k7,
Ptgs2, Prickle1, Lox, Scx, Plxnb1, Junb, Inppl1, Alpl, Fgr, Rogdi, Ccn4, Limd1, Jund, Bmp4, Mmp2, Slc24a3, Fkrp, Fat4, Tnn, Fhl2, Ccn1, Pthlh, Adar, Pth, Ccdc154,
Gli1, Map2k6, Ank, Acvr1, Sema4d, Rspo2, Mapk14, Creld2, Hira, Nog, Bglap, Pex7, Atf4, Bmpr1b, Igfbp3, Mef2d, Epha2, Lhfpl6, Col1a2, Tcf7l2, Lep, Klf10, Hdac5, Igf2, Cst5,
Cbs, Cyp27b1, Igf1, Fto, Git1, Hdac4, Rhoa, Panx3, Dchs1, Hoxa2, Asf1a, Fbxl15, Smad9, Sox2, Mill1, Dhh, Ryr1, Csgalnact1, Snai2, Notch1, Mn1, Satb2, Mtss1, Icmt, Sbds,
Bmpr2, Adamts17, Nfix, Bglap2, Igfbp2, Smad3, Clec5a, Sfrp1, Hey1, Gli2, Trp53inp2, Tgfbr3, Fignl1, Gnas, Tmt1a3, Wnt11, Acvr2a, Phex, Bmpr1a, Nab2, Cthrc1, Sirt7, Snai1, Igfbp5, Lgr4,
Ptprb
